TFCP2 (Homo sapiens): relations recorded in MSigDB transcription factor motif sets

TFCP2 controls expression of AAMDC; ABHD4; ACBD5; ACTN1; ADIG; ADNP; ADRA1A; AIFM3; ALDH3B1; ALOX12; ANKRD13B; ANXA8; AQP6; ARF3; ARF6; ARFGEF1; ARHGAP26; ARHGAP45; ARHGAP5; ARL6IP6; ARMCX4; ARX; ASB2; ATF3; ATP10D.
TFCP2 controls expression of ATP2A3; ATP6V1E2; ATXN7L2; B4GALT2; BABAM2; BACH1; BAP1; BCL11B; BCOR; BDNF; BEX3; BIN3-IT1; BMF; BMP4; BRSK1; C1QTNF5; C1orf43; CA14; CA9; CABP1; CADM2; CALD1; CALM3; CAMK2G; CAMKV.
TFCP2 controls expression of CAP1; CAPN6; CAV3; CCDC177; CDC42EP3; CDH2; CDK14; CDK5R2; CDK8; CEBPB; CELF6; CEND1; CHCHD4; CHD4; CHMP4B; CHST14; CILP2; CITED1; CLDN4; CLSTN2; CNN1; CNTN6; COL11A2; COL1A1; COL1A2.
TFCP2 controls expression of CORO6; COX8C; CPLX2; CPNE1; CREB1; CREB3L2; CRK; CRMP1; CRTAC1; CRYBG2; CS; CSF2; CSNK1A1L; CTNND1; CUTA; DAB1; DAB2IP; DALRD3; DBNDD2; DBP; DCAF17; DCHS1; DCTN1; DCUN1D3; DCX.
TFCP2 controls expression of DDAH2; DDIT4; DDR1; DDX17; DEF6; DHH; DHRS3; DLL4; DMTF1; DNAJB1; DOCK9; DSC2; DSCAM; DSG3; DUSP6; DYRK2; E2F4; EDA; EED; EFEMP2; EFNA3; EGFL6; EHF; EIF1; ELAVL2.
TFCP2 controls expression of ENO1; EPC1; EPN3; ESM1; ESYT1; ETV1; ETV3; ETV5; EWSR1; FAM20B; FBRS; FBXO24; FEV; FFAR2; FGD4; FGF9; FKBP2; FLI1; FLOT2; FOXA1; FOXA2; FOXL2; FOXN1; FOXP2; FRMD3.
TFCP2 controls expression of GABARAP; GATA1; GATA3; GFOD2; GLG1; GLI1; GLTP; GLYR1; GMPPB; GNAQ; GNAS; GNB3; GPC3; GPD1; GPR153; GPR173; GPRC5C; GRB7; GREM1; GRHL2; GRHL3; GRM7; GSK3B; GSX1; GUCA2B.
TFCP2 controls expression of H3-3B; HBEGF; HCFC1; HDAC9; HEBP2; HECTD1; HECTD4; HIF1A; HIF3A; HIPK2; HOPX; HOXB6; HOXB9; HOXC5; HOXC8; HPCAL1; HPSE2; HR; HSD3B7; HSPA1A; HSPA1L; ICAM4; IGDCC4; IGFBP6; IL10.
TFCP2 controls expression of IL11; IL11RA; IL1RAPL1; IRS4; IRX3; ITGB1BP2; JADE3; JPH2; JUNB; KAT5; KBTBD12; KCNC2; KCNE3; KCNH2; KCNN2; KCNQ1DN; KCTD15; KIF1C; KIF5A; KIFAP3; KLHDC3; KMT2E; KRT78; KTN1; LAMB2.
TFCP2 controls expression of LDB2; LHX2; LIM2; LIMD2; LIN28A; LIN54; LRCH4; LRMDA; LSM12; LTBP1; LTBP3; LY6H; LYN; LZTS2; MAB21L3; MACO1; MACROD2; MAP1A; MAPK3; MAPKAP1; MAPRE3; MAST2; MCMBP; MDFI; MDK.
TFCP2 controls expression of MEA1; METTL8; MEX3B; MID2; MIDEAS; MINK1; MIR22HG; MMP11; MNT; MOGAT2; MORF4L2; MRFAP1; MRPL14; MYBPC3; NACC1; NBEAL1; NCDN; NCKAP1L; NDUFS4; NEFM; NEK8; NFATC4; NFKBIZ; NGF; NHS.
TFCP2 controls expression of NISCH; NKPD1; NLGN2; NNAT; NOL4; NPAS4; NR1D1; NR2F1; NRF1; NRIP2; NRXN3; NTRK3; NUFIP2; ODC1; PAK2; PAK5; PANK2; PAPPA; PATL1; PAX2; PAX6; PCDHB4; PCIF1; PDE2A; PDS5A.
TFCP2 controls expression of PHF7; PHPT1; PITX2; PKN1; PLEC; PLXNA3; PMP22; PODN; PPFIA2; PPM1N; PPP1R12A; PPP1R16B; PPP1R9B; PPP2R2B; PPP2R5C; PPP4R3B; PPP6C; PRDM13; PRDM4; PRELP; PRKACA; PRKAG1; PRKCH; PRPF38B; PSMA5.
TFCP2 controls expression of PTCHD1; PTCRA; PTHLH; PTOV1; QRFP; RAB10; RAB30; RAB5IF; RASGRP2; RASSF1; RBBP6; RBKS; RBM6; RCOR2; RD3; RGMA; RGS3; RGS8; RHBDD3; RHBDF1; RHBDL1; RHOA; RHOG; RHOQ; RNF111.
TFCP2 controls expression of RNF121; RNF145; RNF207; RPL41; RPSA; RSF1; RSPO2; RTN1; RTN2; RTP1; RYR1; SALL1; SATB1; SCAMP5; SCUBE3; SEMA4A; SF1; SHB; SLC23A2; SLC25A14; SLC25A23; SLC25A28; SLC25A35; SLC26A9; SLC2A9.
TFCP2 controls expression of SLC35E1; SLC39A13; SLC41A1; SLC8A3; SLC9A1; SLITRK5; SMARCA2; SMOX; SOBP; SOD3; SORT1; SOX10; SOX12; SPATA25; SPATS2; SPEG; SPOCK2; SRCIN1; SRMS; SRSF7; STAC2; STAG2; STARD13; STIP1; STRA6.
TFCP2 controls expression of STX1A; SUMO2; SYT6; TBC1D5; TBX2; TCF7L2; TFCP2L1; TGFB1I1; TGFBR2; TGIF1; TIMELESS; TJP2; TLN1; TLX3; TMEM164; TMEM43; TMEM47; TNKS1BP1; TNNC1; TNS2; TNXB; TPPP3; TRAF4; TRERF1; TRIM62.
TFCP2 controls expression of TRIM8; TRMT1; TRPV2; TSC22D1; TSC22D3; TSC22D4; TSHZ2; TSPAN7; TSPOAP1; TUFT1; TXNDC17; UBA1; UBE4B; UPK2; USP1; VAMP2; VAPA; VCP; VEZF1; VKORC1L1; WDR81; WNT10B; WNT3; XPNPEP1; YWHAG.
TFCP2 controls expression of ZBTB9; ZC3H10; ZEB2; ZIC2; ZKSCAN7; ZNF367; ZNF385A; ZNF532; ZNF710; ZNF767P; ZSWIM8.
TFCP2 has its expression controlled by E4F1; ELK1; ETS1; GABPB1; GATA1; HNF1A; LEF1; SP1.